# ZNF26 (zinc finger protein 26)

Organism: Homo sapiens
Source: ChEA3 tissue library, osteoblast
Content: genes co-expressed with the factor in samples of this tissue

Co-expressed genes (300):
CCDC122, NOPCHAP1, KLRD1, FAM228B, TOGARAM2, RPAP2, OLA1P3, SLFN12L, MYLK3, HLA-DQA1, CFAP221, FRK, UNC80, RDH16, MGAT4C, CCDC125, RP11-169L17.3, AL023806.1, GALR1, ZNF891, ATP9B, KIAA2012, MYO15A, STK33, ZNF383,
PTPN7, HNRNPA1P54, HCAR1, WDPCP, ATXN3, GADL1, KIR3DX1, AKR1B15, NUGGC, LRRC74B, RP11-719K4.7, HELB, ALOX12P2, SLC14A2, SLC35E3, ATP10B, REL, CCDC30, ZNF382, ADGRF1, IYD, IGSF6, PPP5D1P, CFAP107, PDE6A,
SPN, HTN3, NCMAP, OPHN1, NIBAN3, MIPOL1, MCF2L2, RP11-188P8.3, MYH7B, SSTR2, DPY19L2P2, PLEKHD1, RP1-76C18.1, RP11-307A17.2, IGHVII-20-3, C4BPB, HTN1, MUC5B, ZBTB8B, PLIN5, TMEM212, TMPRSS4, SACK1F, RP11-526A4.1, ZNF483,
LIN28A, DCDC1, LINC02898, EPPIN, ADGRD2, SIDT1, SLC28A2, ZNF554, PRDM7, ITK, AGBL1, NPAP1, REDIC1, MRPS17P1, FAM135B, CYP3A5, KIAA1328, NWD1, RP11-346C16.6, ADGRE2, IKZF3, OPRD1, NOS1, PCDHA4, TNFRSF9,
LY9, ZNF670-ZNF695, ACOXL, SLC27A5, RPL21P122, ACSM2A, PCBD2, SLC24A4, NPFFR1, SCIMP, GRAMD4P3, NCKAP1L, ZNF766, RP11-308D16.2, YBX1P7, FAM221A, FAM241A, TPH2, ZNF774, CYP4F8, RP11-10O17.1, SRGAP3, KPNA5, MTRFR, CTCFL,
VWA5B1, MACC1, CFAP54, ANKLE1, ZNF713, RP11-153I24.5, LST1, CYP1A2, SULT1B1, ASB3, RNF125, MOGAT3, GRHL2, RP5-1000K24.2, KRT18P1, CA5A, TMEM182, C12orf60, RP11-221H10.1, E2F3P2, AC109344.1, CHRNA7, FGF13, RP11-153M7.3, AP005901.1,
FCAR, RP4-682E18.1, ZC3H11D, RP11-536C10.3, SAG, SEC14L6, FSIP2, GLIPR1L2, AL596220.1, IL12RB1, CYSLTR1, FTO, RASEF, DNAJC19P6, RP11-111M22.2, RPS6KA5, AC008072.1, RP1-85D24.3, CYB5R5, RP11-398A8.1, ABHD12B, ZC3H12D, HP, POTEC, GAB2,
AL049794.1, GFI1B, RP11-452D2.2, TTYH1, ALDH8A1, RGR, SLC25A45, APOL4, GUSBP3, C4orf36, RP11-124D2.7, ZIK1P1, SPINK9, SLC44A3-AS1, TCEANC, A2ML1, ASTN2, CDH7, RP11-74M13.4, KLHL6, KIF6, STRC, OR7D2, IGFL4, HBM,
ORC4, CFAP97D1, AL645728.1, TMEM236, MROH7, KCNJ5, PIGR, RP11-1023L17.2, SLC16A10, PGPEP1, SLC11A1, ZNF19, CFAP92, ANXA13, CRX, NOX5, ATP1A4, MORC4, SV2B, MRLN, RP11-124L9.2, SLC6A20, BMS1P17, TMEM213, CFAP74,
LRRC57, ZNF445, AC073065.3, MTCO1P4, RP11-399F4.1, RP4-717M23.2, HAMP, ZNF431, BLOC1S6, C12orf76, GRIN2B, GYG2P1, TTC6, ZNF556, CALB1, GUSBP2, DNAH2, TRIM72, MYORG, CAPS2, IGKV1-33, RP11-116O11.2, TERB1, CNDP1, NANOG,
LYPD5, KLC3, LILRA2, TTC7B, ADGRV1, TAC4, HMGN1P12, ZNF850, ZNF506, GBP4, CATSPERG, HMGB3P18, CCL22, HYKK, MTO1, GNRHR2, RASSF6, GRM6, ELOCP33, SCNN1G, KLB, FAM47E, PARP15, F2RL3, SYT17,
RBFOX3, HERC2P5, NDUFB9P1, CCR4, CRIPTO, TVP23A, RP4-701O16.5, TMC2, SVOP, FAM186A, SPATS1, TCEAL4P1, RNFT2, RP11-270M14.1, ZNF665, HERC2P8, RP11-586D19.1, ODF2L, FCRL2, SLC3A1, ADIPOQ, KB-1562D12.2, RP11-568G20.2, STK31, KCNG4
